Organism: Homo sapiens
Source: UniBind robust binding sites (part 5 of 5)
Method: ChIP-seq peaks with a well-placed motif match, within 1000 bases of a transcription start site; from most of the collection's experiments

Genes with a site, most supported first, continued:
FAM8A1, ENSG00000286885, NUP153, ENSG00000272269, KIF13A, KDM1B, MBOAT1, ENSG00000227803, CDKAL1, AL031767.1, AL031767.2, SOX4, ENSG00000260455, LOC105374971, PRL, NRSN1, ALDH5A1, KIAA0319, AL031775.1, C6orf62, ENSG00000288851, LINC02828, GMNN, AL160400.1, RIPOR2,
AL133268.3, AL133268.2, CMAHP, CARMIL1, SLC17A1, SLC17A3, ENSG00000242387, TRIM38, LINC02980, U91328.3, H3C1, H4C1, H3C2, H2AC4, ENSG00000234816, H2BC3, H3C3, H1-2, HFE, H4C3, H2AC6, H2BC4, ENSG00000291336, H2BC5, ENSG00000289117,
ENSG00000291338, H2BC6, ENSG00000283064, H4C4, H2AC7, H2BC7, ENSG00000282988, H4C5, H3C6, H2AC9P, H1-3, H4C6, H3C7, H2AC10P, H2BC10, ENSG00000290789, H3C9P, BTN3A2, BTN3A1, BTN2A3P, BTN3A3, BTN1A1P1, HCG11, HMGN4, LOC105374988,
LINC00240, ENSG00000287966, H2BC11, H2AC11, H4C9, ENSG00000290032, H2BC12, MIR3143, H2AC12, ENSG00000290009, ZNF204P, AL009179.3, LINC01012, H2BC13, ENSG00000217862, H2AC13, H3C10, H2BC14, H2AC14, H4C11, H4C12, H2BC15, H2AC15, H2BC16P, H2AC16,
H1-5, H4C13, H2BC17, H2AC17, RNU7-26P, OR2B6, AL121944.1, ENSG00000176933, ZKSCAN4, ZSCAN26, ENSG00000276302, ENSG00000289467, ZSCAN31, ENSG00000290051, ZKSCAN3, ZSCAN12, ZSCAN23, GPX5, SCAND3, SCAND3-AS1, LINC00533, LINC01623, ENSG00000224157, TRIM27, ENSG00000204709,
RN7SL471P, UBD, GABBR1, ZDHHC20P1, AL645939.4, AL645939.5, HLA-H, ENSG00000230521, POLR1H, POLR1HASP, ENSG00000278773, PPP1R11, TRIM31, TRIM40, TRIM26, TRIM39, HCG18, ENSG00000270604, ENSG00000224372, AL662873.1, ENSG00000229068, LINC02569, MRPS18B, PPP1R10, PPP1R18,
MDC1, TUBB, FLOT1, ENSG00000272273, IER3, LINC00243, DDR1, TCF19, HCG27, AL662844.4, ENSG00000255726, WASF5P, ENSG00000229836, MICA, ENSG00000288587, HCP5, ENSG00000233902, MCCD1, DDX39B, SNORD84, DDX39B-AS1, NFKBIL1, ATP6V1G2, ATP6V1G2-DDX39B, LTA,
ENSG00000289406, LTB, LST1, NCR3, AIF1, APOM, BAG6, CSNK2B, GPANK1, LY6G5C, ABHD16A, DDAH2, CLIC1, VWA7, LSM2, ENSG00000289637, SNORD48, SNHG32, C2, EHMT2, ZBTB12, WHR1, DXO, FKBPL, RNF5,
AGPAT1, GPSM3, NOTCH4, ENSG00000225914, HLA-DRA, HLA-DQA1, HLA-DQB1-AS1, HLA-DQB1, TAP2, ENSG00000250264, PSMB8-AS1, PSMB8, PSMB9, LINC03219, ENSG00000289559, HLA-Z, HLA-DMB, HLA-DMA, ENSG00000248993, BRD2, AL645941.1, AL645941.3, HLA-DOA, HLA-DPA1, COL11A2P1,
ENSG00000230313, HSD17B8, RING1, ENSG00000288751, ENSG00000225463, RPS18, PFDN6, WDR46, RGL2, ENSG00000289100, TAPBP, DAXX, KIFC1, CUTA, SYNGAP1, ZBTB9, ENSG00000274259, BAK1, HMGA1, NUDT3, RPS10, RPS10-NUDT3, ILRUN, SNRPC, BLTP3A,
TAF11, ANKS1A, ENSG00000286550, TCP11, ENSG00000272374, DEF6, FANCE, RPL10A, MIR7111, MIR5690, FKBP5, CLPSL2, MAPK14, MAPK13, BNIP5, ETV7, ENSG00000224666, SRSF3, CDKN1A, DINOL, CPNE5, FGD2, PIM1, CMTR1, ENSG00000204110,
ENSG00000229559, MIR4462, MDGA1, ZFAND3-DT, ZFAND3, GLO1, LOC100128655, SAYSD1, KCNK17, NFYA, OARD1, TREML2, FOXP4-AS1, TFEB, USP49, TRERF1, TBCC, BICRAL, RPL7L1, PEX39, PTCRA, CNPY3, ENSG00000287825, ENSG00000231113, PEX6,
SRF, ZNF318, ENSG00000287055, ABCC10, LOC124900224, XPO5, MAD2L1BP, GTPBP2, VEGFA, AL136131.3, ENSG00000231881, TMEM63B, MRPL14, SLC29A1, HSP90AB1, SLC35B2, NFKBIE, AARS2, CDC5L, RUNX2, SUPT3H, RCAN2, TNFRSF21, RN7SKP116, AL356421.2,
OPN5, PTCHD4, AL353138.1, CENPQ, MMUT, IL17A, EFHC1, PAQR8, TRAM2, TRAM2-AS1, ENSG00000216775, GSTA3, GSTA4, RN7SK, CILK1, ENSG00000219163, ELOVL5, GCLC, DST, ENSG00000231441, BEND6, KIAA1586, ZNF451, RAB23, PRIM2,
LINC00680, LOC101927293, ENSG00000283352, PTP4A1, AL135905.1, LOC128125822, ENSG00000262651, PHF3, LOC100422587, ENSG00000243828, ENSG00000227706, AL713998.4, LMBRD1, COL19A1, FAM135A, FAM135A-AS1, OGFRL1, RIMS1, KHDC1, KHDC1-AS1, ENSG00000243501, ENSG00000290002, CGAS, MTO1, EEF1A1,
SLC17A5, CDC50A, TMEM30A-DT, RNU1-34P, ENSG00000217488, ENSG00000285401, IRAK1BP1, LCAL1, LCA5, AL391840.3, AL132875.3, TTK, BCKDHB, TPBG, ENSG00000286875, PGM3, RWDD2A, CYB5R4, CEP162, NT5E, ENSG00000280232, SNX14, SYNCRIP, ENSG00000271793, SNHG5,
ZNF292, LOC124901355, ENSG00000218313, ENSG00000111850, SLC35A1, ORC3, CNR1, ENSG00000234426, RNGTT, ENSG00000280277, ENSG00000289931, PNRC1, PNRC1-DT, PM20D2, PM20D2-AS1, UFL1, ENSG00000233797, GPR63, NDUFAF4, KLHL32, MMS22L, MIR2113HG, POU3F2, FBXL4, FAXC,
PNISR, ENSG00000228506, USP45, TSTD3P, ENSG00000216378, PREP, ENSG00000286084, ENSG00000284999, PRDM1, ATG5, RNU6-527P, RTN4IP1, QRSL1, ENSG00000289020, CD24, BEND3, PDSS2, SCML4, OSTM1, NR2E1, ENSG00000279398, SNX3, ENSG00000286562, FOXO3, ENSG00000287044,
ENSG00000228976, SESN1, CEP57L1, RNY3P11, CD164, SMPD2, PPIL6, MICAL1, ZBTB24, ZBTB24-DT, ENSG00000286691, WASF1, CDC40, CDK19, AMD1, GTF3C6, SLC16A10, SLC60A2, SLC60A2-DT, REV3L, TRAF3IP2-AS1, TRAF3IP2, FYN, FYN-DT, RPS27AP11,
LINC02541, ENSG00000289925, MARCKS, HDAC2, ENSG00000228624, ENSG00000218428, DSE, TSPYL1, ENSG00000285446, CALHM6, ENSG00000244158, RWDD1, ENSG00000289304, ZUP1, KPNA5, VGLL2, ENSG00000287253, GOPC, NUS1, ENSG00000289372, CEP85L, MAN1A1, AL078600.1, TBC1D32, HSF2,
SERINC1, PKIB, ENSG00000279114, NKAIN2, RNF217, HDDC2, HEY2, HEY2-AS1, NCOA7, NCOA7-AS1, TRMT11, CENPW, RNF146, LAMA2, ARHGAP18, L3MBTL3, SAMD3, EPB41L2, AKAP7, MED23, ENPP3, CCN2, LINC01013, CCNG1P1, SLC18B1,
RPS12, SNORD101, TBPL1, LOC128092253, SLC2A12, SGK1, AL355881.1, ENSG00000290029, MIR3662, ENSG00000236703, LOC124901407, PDE7B, LOC101928373, BCLAF1, LOC124901408, MAP7, MAP7-AS1, ENSG00000286646, PEX7, SLC35D3, IL20RA, IFNGR1, ENSG00000230533, ENSG00000220412, LINC02539,
TNFAIP3, ENSG00000237499, ABRACL, TXLNB, CITED2, LOC102723690, ENSG00000288714, MIR4465, ENSG00000234147, VTA1, NMBR, AL355337.1, HIVEP2, AIG1, ENSG00000229017, ENSG00000217495, ADAT2, PEX3, RNA5SP221, FUCA2, PHACTR2, ENSG00000257065, LTV1, PLAGL1, SF3B5,
ENSG00000288836, STX11, UTRN, EPM2A, AL023806.1, SHPRH, ADGB, STXBP5-AS1, STXBP5, ENSG00000217824, UST, ENSG00000236591, ENSG00000219487, LOC124901426, AL031056.1, AL031056.2, TAB2, ZC3H12D, ENSG00000289045, PPIL4, GINM1, KATNA1, LRP11-AS1, ENSG00000216621, ULBP1,
RAET1K, PLEKHG1, AL450344.3, AL450344.2, MTHFD1L, ENSG00000219747, AKAP12, HSPA8P15, DCPH1, RMND1, ESR1, SYNE1, FBXO5, AL080276.2, MTRF1L, IPCEF1, RPL31P29, SCAF8, TIAM2, TFB1M, ENSG00000289830, ENSG00000287092, AL355297.3, ARID1B, LOC115308161,
TMEM242, ENSG00000271040, SNX9, AL391863.2, SYNJ2, CACYBPP3, TMEM181, SYTL3, EZR, EZR-AS1, AL627422.2, LINC02901, TAGAP-AS1, SOD2, RNU4ATAC18P, WTAP, ACAT2, SOD2-OT1, MRPL18, TCP1, IGF2R, ENSG00000276960, PACRG, PRKN, QKI,
Z97205.2, Z97205.1, ENSG00000280850, HNRNPA1P49, MPC1, ENSG00000261420, RPS6KA2, RNASET2, MIR3939, CEP43, Z94721.1, ENSG00000272980, Z94721.3, CCR6, AL121935.1, PHF10, AL354892.1, AL354892.2, ERMARD, DYNLT2, AL603783.1, ENSG00000227508, FAM120B, DLL1, PSMB1,
LINC03014, LINC03015, PDGFA-DT, SUN1, ADAP1, GPR146, ENSG00000224079, ZFAND2A, ZFAND2A-DT, AC093734.1, PSMG3, PSMG3-AS1, ELFN1, IMMP1LP3, SNX8, EIF3B, CHST12, LFNG, TTYH3, AMZ1, CARD11, AC092428.1, AP5Z1, ZNF890P, TNRC18,
ENSG00000290091, LINC02983, MIR589, AC006483.2, RNF216, ENSG00000235944, ENSG00000291099, SNORA80D, AC004895.1, RAC1, ZDHHC4, ENSG00000290835, C1GALT1, MIOS, ENSG00000272894, RPA3, UMAD1, ENSG00000283549, GLCCI1, ENSG00000233108, AC006042.1, COXFA4, AC007029.1, SCIN, ARL4A,
ENSG00000271253, ETV1, ANKMY2, BZW2, LOC101927609, ENSG00000236318, SNX13, ENSG00000279048, HDAC9, MACC1-OT1, MACC1, GIRGL, LOC101927769, ITGB8, ITGB8-AS1, CDCA7L, RAPGEF5, STEAP1B-AS1, IL6-AS1, TOMM7, ENSG00000286703, SNHG26, HYCC1, NUP42, RNU7-143P,
IGF2BP3, ENSG00000289109, TRA2A, CCDC126, FAM221A, AC006026.3, LOC107986777, NPY, PALS2, GSDME, ENSG00000234999, OSBPL3, CYCS, MIR148A, AC010719.1, NFE2L3, HNRNPA2B1, CBX3, SNX10, SNX10-AS1, LINC02981, SKAP2, HOXA-AS3, ENSG00000277966, ENSG00000278020,
ENSG00000278592, TAX1BP1, TAX1BP1-AS1, CREB5, RPS2P30, CPVL, CHN2, AC004593.2, ENSG00000227014, SCRN1, FKBP14, MIR550A1, MIR550B1, NOD1, ENSG00000196295, GARS1, ENSG00000290103, AC018637.1, AVL9, LSM5, KBTBD2, NT5C3A, ENSG00000224946, HERPUD2, HERPUD2-AS1,
SEPTIN7, SEPTIN7-DT, AOAH, AC007349.4, RNU6-565P, GPR141, ENSG00000290149, GPR141BP, CDCA3P1, STARD3NL, TRGVB, ENSG00000231916, TRGV5P, TRG-AS1, TRGV4, TRGV2, TRGV1, VPS41, YAE1-DT, YAE1, ENSG00000188185, CDK13, ENSG00000259826, MPLKIP, SUGCT,
LINC01449, INHBA, GLI3, PSMA2, MRPL32, ENSG00000256646, STK17A, BLVRA, MRPS24, UBE2D4, DBNL, ENSG00000288746, PGAM2, ENSG00000279853, TMED4, AC004938.2, ZMIZ2, PPIA, H2AZ2, H2AZ2-DT, MIR4657, PURB, AC004854.2, CCM2, HUS1,
C7orf57, UPP1, ZPBP, ENSG00000287521, IKZF1, FIGNL1, ENSG00000290114, DDC-AS1, SEC61G, SEC61G-DT, LANCL2, VOPP1, ENSG00000223475, NIPSNAP2, CCT6A, PSPH, SUMF2, CHCHD2, ZNF736, ZNF107, BNIP3P11, ZNF138, ERV3-1, ENSG00000239985, CCT6A3P,
ENSG00000272693, LINC03006, VKORC1L1, CRCP, TPST1, LINC00174, LINC03011, ENSG00000179342, RABGEF1P1, LOC100996437, RABGEF1, AC027644.3, ENSG00000289177, GTF2IRD1P1, TMEM248, SBDS, TYW1, ENSG00000291153, PMS2P4, AUTS2, CT66, SBDSP1, POM121, AC211476.2, BAZ1B,
BCL7B, TBL2, METTL27, LAT2, RFC2, GTF2I, HIP1, CCL24, POR, MIR4651, STYXL1, MDH2, HSPB1, ENSG00000289059, YWHAG, ZP3, CCDC146, ENSG00000214439, ENSG00000291121, FGL2, GSAP, ENSG00000273341, ENSG00000237620, AC004921.2, PTPN12,
RSBN1L, APTR, PHTF2, TMEM60, GNAI1, CD36, ENSG00000228711, SEMA3D, DMTF1, DMTF1-AS1, TMEM243, CROT, TP53TG1, ENSG00000273623, ENSG00000276185, ABCB1, SLC25A40, DBF4, ADAM22, AC003991.1, ZNF804B, CFAP69, ENSG00000289836, ENSG00000105793, ENSG00000280440,
CLDN12, ENSG00000273299, CDK14, AC002456.1, FZD1, AKAP9, CYP51A1, CYP51A1-AS1, ANKIB1, KRIT1, ENSG00000285953, ENSG00000289027, PEX1, AC000065.2, AC000065.1, CDK6, CDK6-AS1, SAMD9, SAMD9L, MIR4652, GNG11, ENSG00000278959, AC003092.1, SGCE, PON1,
ENSG00000231170, ENSG00000275834, SLC25A13, SEM1, ASNS, AC004893.3, SMURF1, PDAP1, BUD31, ZNF394, ZKSCAN5, ZNF655, ENSG00000272647, LOC105375423, ZSCAN21, ZNF3, COPS6, MCM7, AP4M1, MBLAC1, AC073842.2, LAMTOR4, ENSG00000288976, MIR4658, TRAPPC14,
ENSG00000289690, ENSG00000289691, ZCWPW1, MEPCE, ENSG00000184414, ENSG00000289886, LRCH4, FBXO24, PCOLCE-AS1, MOSPD3, SLC12A9, SLC12A9-AS1, TRIP6, MIR6875, UFSP1, AP1S1, PLOD3, ZNHIT1, FIS1, IFT22, CUX1, ENSG00000278586, SH2B2, FAM185A, AC105052.5,
RNU6-1136P, FBXL13, ARMC10, ENSG00000224415, DNAJC2, PSMC2, ENSG00000235354, ORC5, ENSG00000228393, KMT2E, ENSG00000239569, SRPK2, ENSG00000242154, RINT1, SYPL1, NAMPT, AC004917.1, HBP1, SLC26A4, CBLL1, CBLL1-AS1, NRCAM, DNAJB9, THAP5, LOC105375448,
LRRN3, RNA5SP237, DOCK4, ZNF277, IFRD1, LOC128031837, ENSG00000288640, TMEM168, ENSG00000226962, TES, ENSG00000279086, CAV2-DT, CAV2, CAV1, AC006159.1, CAPZA2, ENSG00000004866, ST7-OT4, ENSG00000275359, ENSG00000277583, ST7-AS1, ENSG00000273596, ENSG00000288635, ENSG00000276100, WNT2,
KCND2, TSPAN12, ING3, CPED1, FAM3C, RPL18P4, NDUFA5, WASL, WASL-DT, GPR37, GRM8, ARF5, FSCN3, ENSG00000240790, LRRC4, IMPDH1, HILPDA, HILPDA-AS1, ENSG00000273184, METTL2B, IRF5, TNPO3, TPI1P2, ENSG00000241102, SMO,
AC084864.1, UBE2H, ENSG00000244036, ZC3HC1, LINC03008, TMEM209, SSMEM1, MEST, MESTIT1, COPG2, AC234644.2, LINC-PINT, MKLN1, LOC729998, MIR3654, CHCHD3, RNU6-92P, EXOC4, AKR1B1, AGBL3, TMEM140, CYREN, AC083862.2, MIR6509, WDR91,
CNOT4, NUP205, MTPN, ENSG00000289600, DGKI, ENSG00000289438, CREB3L2, RN7SKP223, TRIM24, LOC124900246, RPL17P27, RNU6-1272P, LUC7L2, FMC1, FMC1-LUC7L2, AC083880.1, PARP12, RNU6-797P, RNU1-58P, MKRN1, BRAF, MRPS33, AGK, AGK-DT, DENND11,
SSBP1, WEE2-AS1, OR9A4, TRBV7-3, TRBV11-2, WBP1LP1, TRBJ2-6, TRBJ2-7, ENSG00000290099, TRBC2, TCAF1, TPK1, CNTNAP2-AS1, AC006974.1, CUL1, AC005229.4, EZH2, ENSG00000286171, AC073140.2, RNY3, RNY1, GHET1, ZNF786, ZNF398, ZNF282,
ZNF212, ZNF783, ZNF746, ZNF767P, ACTR3C, LRRC61, ENSG00000188707, REPIN1, ZNF775, GIMAP8, GIMAP1, GIMAP1-GIMAP5, GIMAP5, ENSG00000289470, AOC1, KCNH2, ABCB8, CDK5, SLC4A2, ASB10, CHPF2, NUB1, RN7SL76P, RHEB, GALNT11,
LINC01003, LOC124900247, ENSG00000214106, PAXIP1, PAXIP1-DT, ENSG00000283339, AC099552.3, AC099552.5, ENSG00000278998, INSIG1, INSIG1-DT, CNPY1, RBM33, RBM33-DT, AC009403.2, LOC124901789, RNF32, RNF32-DT, LMBR1, NOM1, DNAJB6, ESYT2, ZNF596, ENSG00000223508, AC004908.2,
FBXO25, ERICH1, DLGAP2, ENSG00000289473, AC245187.2, ENSG00000288580, MCPH1, MCPH1-DT, AGPAT5, ENSG00000249898, MIR4659A, MIR4659B, DEFA4, RNU7-55P, PPP1R3B, MIR124-1HG, MSRA, ENSG00000260093, AC034111.2, MIR1322, AF131215.4, XKR6, MTMR9, AF131216.4, FAM167A,
BLK, ENSG00000269954, GATA4, NEIL2, FDFT1, AC069185.1, CTSB, ENSG00000255144, MIR3926-1, MIR3926-2, LONRF1, AC106845.1, ENSG00000253257, MICU3, ENSG00000289225, MTUS1, PCM1, ASAH1, ENSG00000245281, INTS10, DOK2, DMTN, REEP4, PHYHIP, POLR3D,
PIWIL2, ENSG00000254064, PPP3CC, AC087854.1, AC037459.4, SORBS3, PDLIM2, CCAR2, EGR3, LOC105379321, AC105046.2, PEBP4-AS1, RHOBTB2, RHOBTB2-AS1, TNFRSF10B-AS1, TNFRSF10B, CHILL1, TNFRSF10C, TNFRSF10A, TNFRSF10A-DT, AC100861.2, CHMP7, LOXL2-AS1, ENSG00000289461, SLC25A37,
ADAM28, ADAMDEC1, MIR6876, PPP2R2A, BNIP3L, ENSG00000251203, AC011726.3, DPYSL2, TRIM35, PTK2B, EPHX2, CLU, CCDC25, RNU6-1276P, ESCO2, SCARA5, ELP3, EXTL3, EXTL3-AS1, INTS9, HMBOX1, ENSG00000259196, AC108449.2, ENSG00000288735, DUSP4,
ENSG00000285601, MIR3148, SARAF, AC044849.1, LEPROTL1, ENSG00000289334, GTF2E2, POFUT3, TTI2, SNORD13, RNF122, LOC124902062, ERLIN2, LOC102723701, ENSG00000233170, PLPBP, ENSG00000285880, DDHD2, AC084024.4, PLPP5, NSD3, AC087623.2, LETM2, AC087623.3, FGFR1,
TACC1, AC067817.1, PLEKHA2, HTRA4, ADAM9, TM2D2, IDO1, AC007991.2, AC007991.3, AC009630.2, GPAT4, ENSG00000253133, AC009630.3, ANK1, ENSG00000271938, ENSG00000289603, AP3M2, AC103724.3, IKBKB, IKBKB-DT, POLB, VDAC3, AC090739.1, SLC20A2, SMIM19,
THAP1, ENSG00000286837, RN7SL806P, RNF170, MIR4469, ENSG00000253186, SPIDR, MCM4, PRKDC, ENSG00000289275, LOC101929268, PCMTD1, ENSG00000228801, ENSG00000253924, ENSG00000254687, AC022034.4, LINC02984, TCEA1, ENSG00000254274, LYPLA1, MRPL15, RNU6ATAC32P, TMEM68, ENSG00000248578, LINC00968,
BPNT2, RPL26P26, UBXN2B, SDCBP, NSMAF, AC105150.1, TOX-DT, TOX, RAB2A, ENSG00000251396, AC068389.1, AC113143.3, AC022182.1, AC022182.2, SRPK2P1, GGH, YTHDF3, ENSG00000270673, BHLHE22, LOC105375878, ARMC1, PDE7A, ENSG00000272192, AC084082.1, RRS1,
RRS1-DT, VCPIP1, C8orf44-SGK3, C8orf44, SGK3, ENSG00000245910, TCF24, CSPP1, COPS5, SLCO5A1, SLCO5A1-AS1, RNY3P14, ENSG00000287230, TRAM1, LACTB2-AS1, LACTB2, XKR9, ENSG00000285579, EYA1, MSC, MSC-AS1, RPS20P20, RDH10, RPL7, STAU2,
ELOC, TMEM70, LY96, HNF4G, ENSG00000270866, LINC01109, ZFHX4-AS1, PEX2, ENSG00000288756, AC062004.1, PKIA, ZC2HC1A, ENSG00000286675, IL7, ENSG00000285744, LOC124901966, MRPS28, TPD52, MIR5708, ENSG00000253237, ZBTB10, AC009812.1, ZNF704, AC012533.1, PAG1,
ENSG00000254014, FABP5, ENSG00000254027, FABP4, ENSG00000290914, IMPA1, SNX16, LINC02235, DPPA3P9, LRRCC1, E2F5, RBIS, CA13, ENSG00000258256, ENSG00000254380, RMDN1, AC090572.3, RPSAP74, PARAIL, ENSG00000275103, OSGIN2, NBN, TMEM64, LOC105375638, FLJ46284,
TRIQK, TMEM67, AC084346.1, PDP1, MIR378D2HG, MIR378D2, CDH17, GEM, RAD54B, VIRMA, VIRMA-DT, INTS8, LOC100128548, NDUFAF6, CCNE2, AC068189.1, CFAP418, CFAP418-AS1, PTDSS1, CPQ, LAPTM4B, RPL30, ENSG00000288752, POP1, RIDA,
NIPAL2, RPL19P14, STK3, OSR2, AC016877.3, ENSG00000253180, ENSG00000237704, COX6C, AC105328.1, FBXO43, POLR2K, SPAG1, MIR4471, AP003472.2, ENSG00000253666, AP000424.2, ANKRD46, PABPC1, RNU4-83P, AC027373.1, YWHAZ, ENSG00000202360, ZNF706, NACA4P, NCALD,
MIR5680, RRM2B, ENSG00000246263, UBR5, RPS12P15, ENSG00000253633, ODF1, KLF10, LOC101927245, ENSG00000253669, ENSG00000253320, RPL5P24, ATP6V1C1, AP003550.1, CTHRC1, AC012213.4, ENSG00000253477, ENSG00000285982, ENSG00000279138, LRP12, OXR1, ENSG00000253582, EIF3E, EMC2, LOC101927413,
NUDCD1, ENY2, EBAG9, EBAG9UORF, TRPS1, EIF3H, UTP23, RAD21, RAD21-AS1, MIR3610, ENSG00000225885, SAMD12, ENSG00000281641, TNFRSF11B, MAL2, AC021733.4, ENPP2, DEPTOR, ENSG00000245330, SNTB1, ENSG00000272502, AC108136.1, ZHX2, ENSG00000272384, AC104316.2,
DERL1, ZHX1, ATAD2, NTAQ1, ENSG00000250727, LOC101927588, RNU6-756P, RNF139, RNF139-DT, SQLE, SQLE-DT, TRIB1, RNU6-442P, LINC00861, SOD1P3, ENSG00000253438, PCAT2, AC104370.1, CASC11, MYC, PVT1, MIR1204, ENSG00000278324, MIR1207, AC011257.1,
MIR5194, LOC124902027, LOC124902026, ASAP1, EFR3A, DNAAF11, TMEM71, PHF20L1, AF230666.1, ST3GAL1, ENSG00000261220, ZFAT-AS1, ENSG00000276140, ENSG00000277732, ENSG00000278454, CHRAC1, ENSG00000279766, ENSG00000280326, PTK2, DENND3-AS1, ENSG00000254197, PTP4A3, TSNARE1, AC134682.1, THEM6,
LNCOC1, AC108002.1, LY6E, ENSG00000247317, ENSG00000291308, MINCR, TOP1MT, AC067930.3, GSDMD, LOC100310756, PYCR3, GFUS, ZNF623, ENSG00000181135, PLEC, SPATC1, EXOSC4, AC109322.1, ENSG00000290230, MAF1, MROH1, MIR7112, ADCK5, TONSL, PPP1R16A,
SLC33A2, RECQL4, LRRC14, AC084125.3, RN7SL395P, RPL8, MIR6850, ZNF7, COMMD5, ZNF16, ZNF252P-AS1, ZNF252P, DOCK8, AL158832.1, ENSG00000229875, RNU6-1073P, ENSG00000224092, SMARCA2, RN7SL592P, PUM3, ENSG00000289552, RFX3, ENSG00000232104, ENSG00000288963, AL137071.1,
SLC1A1, PLPP6, SPATA6L, CDC37L1, CDC37L1-DT, AK3, AL353151.2, RCL1, ENSG00000220937, INSL6, PLGRKT, PDCD1LG2, AL162253.1, RIC1, INCR1, UHRF2, ENSG00000231381, AL354707.1, KDM4C, AL135923.1, ZDHHC21, SNAPC3, PSIP1, ENSG00000278754, CCDC171,
PSMC3P1, SAXO1, RRAGA, HAUS6, PLIN2, DENND4C, AL391834.2, RPS6, ACER2, AL391834.3, AL591222.1, SMNP, RNU4-26P, MLLT3, FOCAD, FOCAD-AS1, HACD4, IFNB1, KLHL9, IFNA2, MIR31HG, MTAP, ENSG00000264545, CDKN2A, CDKN2B-AS1,
AL449423.1, AL451137.2, IFT74, PLAA, IFT74-AS1, MOB3B, ENSG00000285103, C9orf72, RIGI, TZMP1, NDUFB6, DNAJA1, APTX, BAG1, CHMP5, NFX1, AQP3, TRBV24OR9-2, AL356489.1, UBE2R2, UBE2R2-AS1, UBAP2, ENSG00000288949, RN7SKP114, NUDT2,
KIF24, MYORG, DNAI1, FAM219A, ENHO, RPP25L, ARID3C, GALT, ENSG00000258728, IL11RA, CCL19, LOC100420114, ENSG00000279489, VCP, ENSG00000288699, FANCG, PIGO, PIGO-AS1, UNC13B, LOC101926948, SIT1, CCDC107, RMRP, ARHGEF39, GBA2,
RGP1, HINT2, OR13E1P, GLIPR2, RNF38, MELK, AL450267.1, ENSG00000250850, PAX5, RNU6-677P, GRHPR, ZBTB5, TRMT10B, EXOSC3, ENSG00000232454, SHB, ALDH1B1, ENSG00000291061, LOC124906869, ENSG00000232815, LINC01506, PIP5K1B, PABIR1, PRKACG, FXN,
ENSG00000285130, TJP2, PTAR1, MAMDC2-AS1, SMC5, ENSG00000268364, ENSG00000289159, ABHD17B, C9orf85, ENSG00000225947, LOC101927234, RORB, C9orf40, ENSG00000203321, RNU6-1228P, RFK, GCNT1, ENSG00000233457, ENSG00000234819, CEP78, ENSG00000289440, PSAT1, TLE4, IDNK, UBQLN1,
UBQLN1-AS1, KIF27, QNG1, ENSG00000235298, HNRNPK, RMI1, NTRK2, LOC105376121, AGTPBP1, NAA35, ISCA1, TUT7, GAS1RR, ENSG00000288903, AL353752.2, DAPK1, SPIN1, LOC124902204, ENSG00000275017, CKS2, MIR3153, SEMA4D, ENSG00000231799, GADD45G, ENSG00000285907,
SYK, AL158071.4, AUH, IARS1, CENPP, NOL8, IPPK, BICD2, ANKRD19P, LOC101929748, ENSG00000288271, FGD3, SUSD3, NINJ1, FAM120A, FAM120AOS, PTPDC1, MIRLET7F1, MIRLET7A1, MIRLET7D, ZNF169, LINC02603, ENSG00000286850, PCAT7, ENSG00000158169,
AL161729.2, PTCH1, AL161729.1, AL354861.3, ERCC6L2-AS1, ERCC6L2, ZNF367, AL133477.2, CDC14B, PRXL2C, ZNF510, MIR1302-8, TDRD7, AL512590.3, TMOD1, TRMO, AL499604.1, HEMGN, AL354726.1, TBC1D2, TGFBR1, SEC61B, ALG2, ENSG00000277465, AL359710.1,
NR4A3, STX17, ENSG00000255145, ERP44, INVS, TMEFF1, ZNF189, ENSG00000270332, SMC2, OR13C2, CT70, SLC44A1, FSD1L, TMEM38B, RAD23B, ELP1, ABITRAM, PTPN3, RPL21P87, PALM2AKAP2, TXN, RPS21P5, LPAR1, ECPAS, SHOC1,
UGCG, ENSG00000259953, SUSD1, ENSG00000225513, PTBP3, RPL32P22, HSDL2, SNX30, SNX30-DT, ZFP37, SLC31A2, WDR31, HDHD3, ALAD, POLE3, C9orf43, RGS3, AKNA, AL138895.1, WHRN, ENSG00000235797, ATP6V1G1, TMEM268, TEX48, ENSG00000230284,
TNFSF15, TNFSF8, DELEC1, ASTN2-AS1, TRIM32, ASTN2, AL157829.1, CDK5RAP2, PSMD5, PHF19, TRAF1, C5, CNTRL, RAB14, LOC102723324, STOM, RN7SL187P, TTLL11, RBM18, MRRF, PDCL, RC3H2, ZBTB26, GPR21, AC006450.1,
LHX2-AS1, NEK6, LOC613206, NR6A1, ARPC5L, ENSG00000289285, RNU4-82P, GOLGA1, HSPA5, HSPA5-DT, RN7SL30P, MAPKAP1, ZBTB43, ENSG00000288995, SLC2A8, ZNF79, LRSAM1, RPL12, NIBAN2, STXBP1, CFAP157, TOR2A, SH2D3C, PIP5KL1, DPM2,
PTGES2, PTGES2-DT, BBLN, CIZ1, DNM1, MIR199B, TRUB2, COQ4, SLC27A4, SET, ENSG00000234705, KYAT1, NUP188, DOLK, MIGA2, DOLPP1, AL592211.2, PTPA, AL161785.2, ENSG00000204055, AL353803.5, LINC01503, NTMT1, ASB6, TOR1B,
TOR1A, ENSG00000224988, ENSG00000288956, ENSG00000288924, AL158207.2, FNBP1, AL136141.1, GPR107, ENSG00000289226, FUBP3, EXOSC2, ABL1, AIF1L, FAM78A, ENSG00000289000, PRRC2B, AL358781.1, POMT1, RAPGEF1, NTNG2, SETX, CFAP77, GTF3C4, DDX31, RALGDS,
GBGT1, ENSG00000285245, SURF6, MED22, RPL7A, ADAMTS13, VAV2, RNU6ATAC, LOC105376314, UBAC1, NACC2, QSOX2, SEC16A, NOTCH1, NALT1, MIR4674, SNHG7, SNORA17A, SNORA17B, ENSG00000281808, TMEM141, ENSG00000272896, ENSG00000272679, ENSG00000273066, FBXW5,
C8G, ABCA2, TUBB4B, NELFB, ENSG00000270259, NRARP, EXD3, NOXA1, MIR7114, DPH7, PLCXD1, GTPBP6, AL672277.1, ENSG00000225661, IL3RA, ENSG00000169093, P2RY8, AKAP17A, ENSG00000289620, ENSG00000169084, ZBED1, CD99P1, MIR6089, LINC03112, CD99,
ARSL, ENSG00000228459, STS, PUDP, MIR4767, TBL1X, WWC3, CLCN4, HCCS, HCCS-DT, PRPS2, TMSB4X, LOC105373133, ENSG00000289959, AC079171.1, GS1-600G8.3, ENSG00000233357, TCEANC, OFD1, TRAPPC2, MOSPD2, FANCB, BMX, CA5BP1, CA5B,
ZRSR2, AP1S2, ENSG00000289237, RNU5F-7P, SYAP1, TXLNG, SCML1, SCML2, CDKL5, PPEF1, SH3KBP1, EIF1AX, RPS6KA3, AL807740.1, RN7SKP183, CNKSR2, LOC124905258, MBTPS2, PHEX, PRDX4, CXorf58, APOO, KLHL15, PDK3, SNRPEP9,
TASL, GK, TAB3, DMD, ENSG00000238123, ENSG00000289570, BCOR, ENSG00000288856, CXorf38, MED14, ENSG00000234636, DPRXP6, USP9X, ENSG00000223714, DDX3X, GPR34, CASK, KRABD4, ZNF674-AS1, ZNF674, ENSG00000270499, CHST7, ENSG00000226048, SLC9A7, UBA1,
CDK16, USP11, ARAF, ENSG00000289890, TIMP1, CFP, ELK1, UXT, UXT-AS1, ZNF81, ZNF630, AC244636.3, SLC38A5, PORCN, PORCN-DT, TBC1D25, ENSG00000279528, WDR13, WAS, AC231533.1, HDAC6, PQBP1, TIMM17B, SLC35A2, PIM2,
ENSG00000279155, GRIPAP1, TFE3, GPKOW, ENSG00000289245, ENSG00000280116, MAGIX, ENSG00000279422, PLP2, PRICKLE3, FOXP3, PPP1R3F, MIR532, MIR188, LOC101060199, GSPT2, MAGED1, FAM156A, KDM5C, HUWE1, TRO, VCF2, USP51, ENSG00000288739, RRAGB,
KLF8, UBQLN2, NBDY, SPIN3, SPIN4, LINC01278, ZC4H2, ZC3H12B, MSN, AL034397.2, MIR223HG, MIR223, HEPH, EFNB1, IGBP1, DGAT2L6, KIF4A, PDZD11, DLG3, DLG3-AS1, SNX12, IL2RG, ENSG00000285171, ZMYM3, NONO,
OGT, CXCR3, NHSL2, PIN4, CITED1, NAP1L2, XIST, ENSG00000278039, AARSD1P1, ENSG00000273974, ENSG00000275254, ENSG00000275625, RLIM, ENSG00000215105, ATRX, MAGT1, PGK1, UBE2V1P7, RTL3, P2RY10, GPR174, ITM2A, BRWD3, LOC124905202, SH3BGRL,
HMGN5, HDX, APOOL, SATL1, DIAPH2, CSTF2, NOX1, XKRX, CENPI, BTK, RPL36A, RPL36A-HNRNPH2, GLA, HNRNPH2, ARMCX3, ENSG00000228275, ARMCX5, ARMCX5-GPRASP2, MORF4L2, ENSG00000231154, ENSG00000230312, FAM199X, RBM41, ENSG00000289923, TSC22D3,
ACSL4, ENSG00000289365, TMEM164, RTL9, PAK3, TRPC5OS, LHFPL1, AMOT, ENSG00000220541, DANT2, ENSG00000279587, KLHL13, WDR44, IL13RA1, SLC25A5, STEEP1, SOWAHD, RNF113A, NDUFA1, RHOXF1-AS1, ENSG00000101883, NKAPP1, TMEM255A, LAMP2, CUL4B,
THOC2, CHCHD2P1, XIAP, ENSG00000237025, STAG2, ENSG00000232412, OCRL, APLN, LOC105373334, UTP14A, ZNF280C, SLC25A14, RBMX2, ENOX2, ENSG00000228089, FIRRE, STK26, MBNL3, SMIM10, RTL8A, ZNF449, ZNF75D, INTS6L, INTS6L-AS1, MMGT1,
SLC9A6, ARHGEF6, RBMX, SNORD61, ENSG00000291054, ATP11C, ENSG00000252719, FMR1, FMR1-AS1, ENSG00000274086, IDS, EOLA1, ENSG00000241489, EOLA1-DT, MTMR1, CD99L2, VMA21, AF274853.1, ARHGAP4, HCFC1, TMEM187, MIR3202-1, MIR3202-2, FLNA, AC245140.3,
EMD, RPL10, AC245140.2, SNORA70, TAFAZZIN, ATP6AP1, ATP6AP1-DT, GDI1, LAGE3, UBL4A, FAM3A, G6PD, IKBKG, GAB3, DKC1, FUNDC2, VAMP7, IL9R

Transcription factor: RUNX3 (RUNX family transcription factor 3)
